Organism: Mus musculus
Source: MSigDB 2026.2.Mm, Mammalian Phenotype Ontology

Members (1714):
Zftraf1, Prpf38a, Gatad2b, Gpc4, Tgfb1, Blm, Ufl1, Ccdc57, Slc6a20b, Stk39, Terf2ip, Pa2g4, Ramp1, Mcm7, Id3, Commd9, Gp1bb, Dyrk3, Mcm2, Cd59a, Pknox1, Zfp207, Gulo, Pik3cb, Spi1,
Wdr45, Dhps, Ptchd1, Duoxa2, Csf3, Ppil6, Slc6a6, Mfsd1, Gata2, Rnf10, Nt5c1b, Igf2r, Tmem9b, Cxcr2, Dusp3, Fyttd1, Stx7, Mrps22, Pfkm, Ctsa, Zfhx4, Asah1, Prkcd, Zswim6, Magix,
Col10a1, Tfap4, Chic1, Fdx2, Fhip1a, Atp5mg, Ttyh3, Ttc28, Spink12, Sgta, Tdp2, Atp6v1c1, Nfe2, Bex6, Rnaseh2a, Aspa, Ggct, Lrpprc, Tbc1d20, Dhx40, Il2, Nsun5, C2cd4b, Stk35, Ap4e1,
Fate1, Gcsh, Elovl4, Hmgn5, Tceal9, Pacsin2, Nlrp3, Tgfbr2, Ociad1, Rad18, Med30, Csnk1g1, Erfe, Mgat2, Kctd11, Eps15, Zfp280d, Nmt1, Col4a3, Glra2, Ckb, Cmpk2, Plaat3, Dym, Pabpc1l,
Rrm2b, Ank1, Cblif, Nkg7, Gsto1, Zfp536, Mtmr1, Hcfc2, Fbrsl1, Trpm7, Timm8a1, Mapk14, Kctd1, Bbs5, Gpalpp1, Zbtb24, Clptm1, Fbxl20, Appl2, Nutm1, Fam110b, Umodl1, R3hcc1l, C9orf72, Sos1,
Rps19, Prkd1, Ubn2, Mpl, Vegfb, Sgms1, Vkorc1l1, Exosc8, Mvk, Plaur, Itgb5, Pkn1, Ctss, Ikzf1, Anapc7, Adam17, Atp13a3, Epas1, Zfp641, Dbnl, Sin3b, Zfp445, Thap11, Arhgap25, Plekhm2,
Zfp276, Bex2, Slc12a4, Atad5, Jak2, Cand1, Unc93b1, Aars2, Ebna1bp2, Nmnat3, Mcm3, Nufip2, Ppp1r15a, Flnb, G6pdx, Sacs, Tnks, Aprt, Shank2, Ube2i, Fmo1, Plcl2, Pfdn6, Trim58, Kif1b,
Wdr41, Blvra, Dync1li1, Tmem165, Rcor1, Aldh3a2, Nprl2, Ap4m1, Npepps, Firrm, Ccdc51, Bhlhe40, Pbx4, Wars1, Trem6l, Tnfsf18, Kctd3, Yipf5, Gzf1, Zfp106, Bcl11a, Ces2f, Epb41l4a, Ercc2, Klhl5,
Tspan18, Limk1, Hprt1, Hemgn, Lztr1, Osbpl8, Adar, F9, Rhd, Slco5a1, Colgalt2, Ncoa3, Ogdh, Spring1, Tyw1, Dpp9, H2-M5, Kcnb2, Gna11, Zfp760, Kprp, Sparc, Picalm, Pcbp2, Glyr1,
Crlf3, Zswim1, P3h3, Trf, Slc19a2, Hmbs, Hbq1a, Mocos, Crlf2, Smarcd2, Cnppd1, Stxbp1, Enam, Rhpn1, Lyn, Selenbp1, Rev3l, Rd3, Cbfb, Dpp8, Tmem256, Fancl, Nherf2, Adora2a, U2surp,
Cys1, Aspg, Mir451a, Rab40c, Stk38, Afmid, Pde4dip, Kbtbd8, Vps33a, Hspb1, Sdc2, Sepsecs, Gnl1, Dse, Acp2, Bin2, Cdc42, Asl, Ttc12, Cdx1, Wdr47, Abca4, Hmgb3, Chd7, Ar,
Ing5, Irf8, Gprc6a, Flt1, Jmjd6, Il6st, Smg9, Epb42, Tspan33, P2rx4, Lmod3, Tcf7l2, Spink2, Trim66, Il13ra2, Rpl27a, Lcn2, Myh1, Plcd1, Hmox1, Ehd1, Gria1, Fbln1, Nr0b1, Dtx3l,
Tmem11, Antxr2, Scfd1, Egfem1, Eif2ak2, Il10, Unk, H1f10, Ints9, Tmem248, Vangl1, Synj1, 1700025G04Rik, Abca8a, Cdc20b, Irag1, Tmprss15, Samd9l, Stpg4, Zbtb43, Kmt2a, Rgl1, Gpr22, Gpn1, Tubal3,
Abcg8, Gas7, Sspn, Naaa, Ovol1, Mgst3, Nfkbia, Il2ra, Lcat, Phb1, Spp1, Kcne2, Dcaf5, Dact2, Keg1, Kat2b, Atp5f1e, Vps13c, Cd59b, Tm9sf2, Mb, Svop, Cand2, Alad, Pak2,
Gse1, Padi4, Vhl, Adamts3, Thrb, Kmt2b, Cd47, Smap1, Itfg2, Slc48a1, Cert1, Cd33, Mtmr3, Pxylp1, Kdm3b, Mdk, Cdk2ap2, Usp32, Lpcat2, Gmds, Slc3a1, Casp8, Fer, H4c16, Kat6a,
Bhmt, Pank3, Arpc2, Amt, Fzr1, Edc4, Gabpb2, Drg1, Lpin2, Tomt, Kcnn1, Osbpl6, Itgb3bp, Cfap69, Leprot, Ap2a1, Tagln2, Fgb, Tkt, Slfn1, Stat1, Chordc1, Wdr53, Bcl6b, Pdgfb,
Dhx38, Tst, Ddx17, Gata3, Sox18, Cd34, Clcc1, Rab3ip, Klf3, Me2, Dpy19l3, Klhl18, Pkhd1l1, Arrb1, Mrpl3, Mst1, Btbd2, Bicral, Rab3c, Ercc3, Kcne1, Hnrnph1, Rpl38, Rnf13, Uros,
Dph1, Rnps1, Jmjd4, 1700008O03Rik, Arhgap22, Ltn1, Msn, Nxpe5, Gpc1, Btg1, Safb, Lclat1, Gpnmb, Dennd5b, Dtx3, Areg, Xrcc5, Abcc2, Hddc2, Fgfrl1, Prdx2, Cdsn, Iqce, Sytl1, Bola2,
Arrdc5, Phkg2, Mindy1, Ltbp3, Kif20a, Xpo7, Dcc, Ddx6, Nptn, Paip1, Dck, Adipor1, Cntnap5a, Gpr15, Cript, Tafa4, Tfrc, Fam135a, Synpo2, Agtr1a, Sdc4, Pkd1, Mfsd2b, Stau2, Rai2,
Slc25a37, Slc6a2, Fibp, Srprb, Piezo1, Cdk12, Vsig4, Abcg5, Necap2, Tfeb, Wdfy4, Usp11, Ube2e2, C8b, Abcb4, Pcdh18, Nalcn, Jun, Nr2c2, Acy3, Rab11a, Oplah, Itgb3, Tmem79, Arhgef15,
Mospd1, Frzb, Lcp1, Comt, Gpr183, Ptpn18, Rbm22, Ints12, Wdr27, Khsrp, Naxe, Sgpl1, Gigyf2, Aspn, Rab5a, Ppie, Ahrr, Med10, Ntaq1, Fuom, Svep1, Kitl, Gramd1c, Pdgfrb, Foxo3,
Tstd1, Trub1, Gabrg1, Acot2, Zfp36l2, Cd276, Prom2, Fnip1, Dnmt3l, Mybbp1a, Sbf1, Tmod1, Rapgef4, Brat1, Ddah1, Setd6, Zfpm1, Kcna2, Macroh2a1, Ddx55, Slc9a5, Cplx4, Cyp2c23, Elavl1, Emg1,
Ptch2, Ipo8, Adamts13, Ercc1, Man2a1, Hmox2, Pgam5, Stx5a, Myct1, Gja1, Dhfr, Aqp2, Slc6a5, Sac3d1, Pxk, Brd2, Mettl16, Iqcj, Zfp804a, Ceacam5, BC049715, Rgs4, Son, Hycc1, Slc17a4,
Plxna2, Myh7b, Txnl1, Tpcn1, Cops4, Ctsm, Myd88, Ddost, Rabggta, Tns2, Nell1, Nfat5, Tm2d1, Hpse, Wdr1, Snx5, Duox2, Pxdc1, Xrcc3, Tomm22, Pate4, Pygm, Dnajb14, Gfpt2, Egr1,
Maea, Olah, Hcfc1, Prkag1, Trim10, Adgrf5, Tal1, Zcchc2, Cldn18, Ndufs3, Clec1b, Stra6l, Lig1, Epor, Arhgef4, Acta2, Ints8, Gkn2, Atp6v0d1, Adamtsl4, Rrad, Pstpip2, Rapgef2, Mdm4, Arap1,
Rln3, Exoc6, Rnf24, Dnajc7, Coq8b, Asb10, Fam107b, Ptpn2, Dnaja4, Klf1, Atp5mk, Socs3, Usp1, Sting1, Csnk1g2, Skic3, Fam163a, Cdh23, Klhl3, Atn1, Nipsnap1, Smoc1, Lmnb1, Ulk1, Gda,
Usp22, Zfp950, Atl2, Ush1c, Tmem94, Lgmn, Socs1, Zmynd8, Slc11a2, Susd1, Aplp2, Akr1c19, Rhbdf1, Ireb2, Med25, Anxa7, Gsdma3, Gpi1, Chp1, Rasgrp3, Cp, Adcy3, Wnt6, Elovl6, Zfand2b,
Vezt, Bicra, Mideas, Ccne1, Ccbe1, Esd, Trrap, Adgrl4, Prf1, Gtpbp10, Ace, Eid2b, Disc1, Mcm6, Mical3, Ubr7, Pik3c2a, Chrnb2, Fgf11, Zbtb21, Fam210b, Ppat, Mlx, Gsdme, Gnb2,
Prmt9, Eps8l2, Klf13, Tlk1, Mgrn1, Irgm1, Fkbp4, Spz1, Ttc39c, Qsox2, Parl, Mettl6, Prdx1, Coro1c, Nfkb1, Rassf2, Eipr1, Ap2a2, Cog6, Satb2, Slc7a1, A1cf, Nsf, Hbb-bh2, Kcnj1,
Tusc2, Trim8, Tmem237, Sesn1, Kcnh3, Pcdhb22, Gypc, Utp18, Ezh1, Trpc2, Ddias, Chlsn, Cotl1, Bmp6, Slc40a1, Baat, Atp4a, Fkbp6, Ppp1r14d, Ptcd3, Itga8, Cubn, Tpi1, Hmgxb4, Hsd17b1,
Prkg1, Dnajc13, Trp53bp2, B4galt1, Arpc1b, Mpp1, Zc3h7a, Smc5, Cldn12, Pgc, Rpsa, Ecrg4, Runx2, 4933430I17Rik, Hagh, Rhbdl2, Col11a2, Cfb, Osm, Itgam, Aftph, Prpf6, Slc28a1, Slc38a10, Prmt7,
Pum3, Lrrk1, Rfc1, Csnk2a2, Tgm2, Nrsn2, Npm1, Clcnkb, Ccdc59, Iars2, Rusc1, Arrdc4, Hdac1, Jak1, Zc3h11a, Edn2, Btrc, Agfg2, Tsc22d2, Ppp1r15b, Clec10a, Rasa1, Rac1, Myl12b, Arid4a,
Bub1b, Rnf43, Msi2, Macrod2, Afdn, Muc13, Slc7a5, Ncor2, Rps7, Nckap1l, Agtrap, Mrps18c, Ube3a, Zzef1, Slc29a3, Pcdhb10, Capza1, Exd1, Ndufv1, Cttnbp2nl, Pus1, Tmprss6, Prkaa1, Cdk6, Epo,
Adamts18, Mylip, Spo11, Pofut2, Fosl1, Tent5c, Pitpnm1, Dlec1, Bpgm, Stox2, Fras1, Plvap, Acbd3, Elovl5, Slbp, Lrp11, Ppp6c, Spns3, Elmod2, Oprm1, Sbno1, Rec8, Atosb, Cavin3, Rbp4,
Dlk1, Sipa1, Slc25a33, Ccdc66, Gba1, Il6ra, Fgd5, Rbm38, Tmem129, Larp4b, Adamts7, Cep290, Gimap8, Emcn, Tnip1, Apc, Eif2ak1, Rxfp2, Fcer1g, Klf14, Ifnb1, Slc51b, Chd2, Cldn13, Tpgs2,
Xk, Add2, Dbn1, Nr2c1, St6galnac2, Hyal2, Strn4, Usp24, Dctn5, Timp3, Kcnn4, Bcl2l11, Id1, Thsd1, Lin52, Zfand6, Shld1, Scarb1, Il2rb, Erg, Stmn3, Plac9, Smarcc2, Il1a, Rnf214,
Tex2, Oaz2, Zfp7, Arpc4, Gdf11, Dnase1l2, Retnlg, Ankrd9, Add1, Chrna7, Ppp1cc, B230219D22Rik, Nt5c3, Ciao2a, Slc27a3, Hmcn2, Baiap2l2, Pdcd6ip, D16Ertd472e, Elp1, Tbx22, Fli1, Ypel3, Ano4, Spice1,
Cdx4, Rab11b, Chrna5, Dcun1d3, Slc15a3, Pou2f1, Asxl1, Thra, Adcy1, Inhbb, Lats1, Rab36, Chd1, Inf2, Fermt3, Rdx, Stx17, Gipc3, Dcaf15, Xbp1, Thoc7, Nelfcd, Espn, Copg1, Eps15l1,
Vaultrc5, Rpa1, Pim1, Katnb1, Pex3, Mcl1, Ube2j2, Nppa, Ago2, Tlr4, Sf3b1, Ntn4, Zfp474, Ostm1, Rad1, Fabp7, Plekha5, Camsap3, Btg2, Fancf, Senp1, Atrn, Nfe2l1, Slc1a4, Gde1,
Eml1, Pcgf6, Slc44a5, Mmp11, Pi4ka, Kcnj11, Fgg, Gpr142, Casr, Etv2, Tmod3, Syt17, Slc20a1, Abi3bp, Tbc1d9b, Nrxn1, Ncor1, Zfp612, Nudcd3, Ucp1, Cfhr1, Gtpbp4, Muc2, Rhobtb3, Scarb2,
E2f4, Morc3, Rasa3, Steap3, Trip13, Dusp16, Pofut4, Natd1, Akap10, Pbx1, Cxcl13, Parp2, Eme1, Atpaf1, Fam53b, Oprl1, Ppp3r2, Ackr3, Zfp28, Lbr, Mapk15, Mcm4, Syne2, Crabp2, Nae1,
Dnm2, Foxo1, Mccc2, Lmo2, Atp11b, Gapdh, Tex261, Ly6a, Hook2, Trappc2l, Nsmf, Rrbp1, Sp1, Slc24a4, Dcaf11, Kdm5c, Peds1, Zc3h12b, Esr2, Ptprz1, C1qtnf7, Trmt1, Pm20d1, Kmt2e, Heg1,
Dmtn, Slc6a4, Capns1, Wdr11, Marchf2, Eif2b5, Lif, Tomm40, Atp11c, Sarnp, Egln1, Rnh1, Aadacl4, Wdr33, Jam3, Med24, Runx1, Zfp532, Ehf, Rhag, Med1, Hlx, Usp37, Trmt2a, Ccdc183,
Ppp2r2b, Podxl, Marchf8, Dnase1l3, Chn1, Mysm1, Pde10a, Arfgef1, Dnajc8, Gdf2, Cpox, Nhlh2, Rb1, Prss8, F3, Vil1, Cdkl1, Adig, Hmgb1, Emsy, Myo1c, Rps12, F2, Mpzl2, Pdpr,
Slc2a2, Rab3il1, Nxn, Cep15, Serpinf1, Mir146, C2cd5, Tmem97, Trappc9, Dhx15, Pdgfrl, Otoa, Avpr2, Tmem72, Ctnna2, Fancd2, Usp38, Nelfa, Zfp326, Gng12, Appl1, Brd1, Pla2g4e, Prg4, Deup1,
Atf4, Tex21, Syn3, Stk16, Smarcal1, Scn2a, Eml2, Rpl32, Chsy1, Gypa, Bscl2, Ep400, Zwilch, Mttp, Irgq, Slc5a11, Grin3b, Panx1, Ahsp, Hba-a1, Ptprc, Hjv, Rab11fip2, Ccl26, Tas2r102,
Ptges2, Qrich1, Tppp, Tcim, Ydjc, Tsc22d3, Lrfn2, Tlx1, Tenm1, Ddx46, Lrrc38, Wipf1, Mtpap, Hs3st3b1, Fcho2, Fbxo11, 4933402N03Rik, Clec4g, Gramd2b, Cxcl12, Lsm11, Kcnb1, Zfp36l1, Cpeb4, Gnpda2,
Fam221a, Nexmif, Slc4a10, Syt9, Fbxo5, Slc12a1, Jup, Ppp5c, Mki67, Spred2, Nipal2, Rtn4rl2, Tbc1d22a, Sptb, Gata1, Cfh, Ptgis, Zfp275, Myo1e, Nek1, Gcgr, Zfyve26, Fbxw7, Emc8, Epb41,
Dph6, Fanca, Ubxn1, Mtor, Idh2, Eif2b3, Rab3gap1, Spta1, Krt32, Hba-x, Esyt3, Fbxl5, Cyb561, Angel1, Gak, Micu2, Dnajc11, Psg16, Gimap6, Sox13, Ablim3, Rap1gap, Retreg3, Hpf1, Zfp644,
Acot5, Daam2, 4930444P10Rik, Golga3, Pate2, Cpe, Phf8, Golt1a, Mettl24, Fen1, Kctd9, Lama4, Fkbp10, Rnf180, Dnase2a, Cav1, Ripply3, Lrrc4b, Ampd3, Cpm, Foxn2, Mir144, Ube2d1, Trex1, Rhou,
Snai2, Icam4, Trim16, Sik3, Cldn7, Foxp3, Gimap5, Uckl1, 4921509C19Rik, Mgat4b, Rpl5, Ubac1, Cab39l, Dock10, Nr3c1, Etv6, Snx8, Bnip2, Emc6, Ppia, Hint1, Top2a, Elk4, Ankrd13c, Ddrgk1,
Arl6ip1, Mkrn2, Osbp, Ranbp10, Nefh, Stx11, Jarid2, Cd1d1, Atp8b1, Jak3, Tmem212, Smg6, Ppp2r5c, Fam83g, Afm, Gck, Ints3, Myo6, Rnf25, Tmcc2, Rhbdf2, Rab27a, Sdhb, Aicda, Fpr3,
Pld3, Ezh2, Mmaa, Epb41l5, Cyp1a1, Lmbrd1, Itga2b, Rcc2, Abcb10, Pla2g2e, Dkk3, Ebp, Zc3h12a, Hmbox1, Ces1f, Spns2, Ampd2, Rreb1, Ppp6r1, Galnt18, Txndc11, Slc6a14, Wdr38, Trp53, Acsf2,
Tbc1d4, Tdp1, Bcl2l12, Prpf39, Ddc, Dcdc2b, Mbd1, Pnpt1, Vwf, Topors, Zfp36, Sod1, Cep43, Cuedc1, Col4a2, Tspan32, Actl6a, Gjb3, Cap2, Fcrla, Prkdc, Mapre3, Smarca4, Pdzd8, Il10rb,
Fbxo10, Dmd, Npr3, Csnk1g3, Tmod2, Sh2b3, Tat, Trappc10, Katnal1, Agpat1, Samd1, Prkab1, Dnai4, Scand1, Dnai2, Nemp1, Zfp689, Arhgap30, Stradb, Dop1a, Shprh, Myb, Fbxo36, Mgme1, Slfn14,
Kit, Rplp1, Hgf, Rft1, Mdm2, Rab40b, Pklr, Ly6l, Slc29a1, Entpd6, Lca5l, Adora1, Gt(ROSA)26Sor, Usp54, Bola1, Slc38a4, Pex6, Osmr, Prxl2b, Psen2, Abca6, Mrpl58, Twsg1, Prpf40a, E2f6,
Dock6, Klf2, Tfr2, Bag1, Slc4a4, Gsta4, Sod2, Luc7l3, Pdgfc, Fes, Enox1, Slc4a1, Cct3, Ep300, 4930591A17Rik, Sp5, Rab3gap2, Gnao1, Ninj2, Epg5, C3, Apbb1ip, Diaph1, Efcc1, Trim9,
Pdik1l, Pdcd7, Asxl2, Cybb, Nr3c2, Nadk2, Cby1, Gatm, Uck2, Irf2bp2, Washc5, Hk1, Pla2g4a, Lyplal1, Insr, Apex2, Eif2b2, Plbd2, Klf16, Cdyl2, Mcmbp, Dcaf10, Tnrc6a, Stt3b, Tg,
Gpatch4, Lyst, Kcnk13, Bmp4, Atp6v1b2, D130043K22Rik, Cog2, Usp33, Usp19, Trnt1, Septin8, Btf3, Clstn1, Stx2, Bdh2, Myh8, Usp2, Dkk1, Wdr59, Plekhf2, Ncoa6, Insig1, Dppa1, Gnptg, Trank1,
Pura, Pfdn1, Lhx2, Dock9, Cyp19a1, Gpx7, Fam193a, Plpp3, Col4a5, Nfe2l2, Notch3, Lsm14a, Fech, Slc38a2, Fryl, Ptp4a2, Il2rg, Lepr, Mon1b, Epc1, Lrrcc1, Zfp729b, Chst10, Vps13b, Hoxb4,
Ccnt1, 5730455P16Rik, Gm4922, Rit1, Luc7l, Baz1a, Nsun2, Il24, Mtus1, Ndufs7, Ghrhr, Cpq, Kel, Hamp, Rlim, Epn3, Pcsk2, Col26a1, Kmt2d, Cdc25a, Il20ra, Ciapin1, Dicer1, Lrfn5, Rimklb,
Nmnat1, Ptgs2, Ptpn6, Fosb, Lsm14b, Ercc5, Carhsp1, Htr1f, Pamr1, Myc, Rida, Bcorl1, Flvcr1, Inpp5d, Klk5, Dynlt4, Mrap2, Usp12, Snrnp40, Wee1, Plek2, Rprd1b, Fnbp1, Dnttip1, Mettl5,
Ldb1, Sim1, Stoml2, Bmp7, Sp3, Lhcgr, Cibar1, Ing2, Rcor3, Atp6v0b, Serpina5, Pigc, Rnf123, Herc1, Supt4a, St7, Txlna, Tlcd5, Esrra, Arhgap21, Rab2a, Pepd, Apoe, Zfp574, Trpm6,
Pls3, Ntf5, Rnf168, Septin14, Hbs1l, Brip1, Ftl1, Atp8a1, Zfp13, Clock, Elmod1, Relb, Elmo1, Tmpo, Smc6, Mta3, Knstrn, Pde1b, Ifng, Atp2c2, Dmgdh, Wdr24, Tiparp, Mzb1, Bnip3l,
Med23, Rab43, Abcb6, Alas2, Slx4, Lig4, Gprc5c, Smarce1, Anapc13, Atg16l1, Wwtr1, Cdk5rap3, Cnot7, Actr8, Aldh9a1, Ptpra, Snx3, Ren1, Defb23, Ric1, Atg4b, Tmem14c, Gm5127, Gpr146, Aco1,
Pgm3, Asns, Rab10, Cdk5rap2, Laptm5, Mpv17, Tcea1, Slc30a8, Krt17, Relch, Dido1, Arhgef1, Skida1, Itch, Nfx1, Gfi1b, Dus2, Ccdc122, Tet2, Sqstm1, Fam24b, Gabarapl2, Stard13, Plag1, Pycr2,
Ubl7, Sgsm1, Art4, Ccdc50, Wnt4, Maneal, Slc19a1, Pan3, Cebpa, Clpp, Micu1, Sap30, Dkc1, Golga5, Ctsd, Izumo1r, Heph, Sar1b, Ldha, Col4a1, Polg, Dlgap4, Tspo2, 4931422A03Rik, Cbfa2t3,
Smc3, Diaph3, Phf20l1, Sox21, Zc3h13, Hoxb6, Kat14, Rai14, Kcnj6, Usp21, Bsnd, Arid3a, Hsf2bp, Il12rb1, Plcg1, Zfp174, Ltbp1, Sirt6, C1ql4, Dnajc10, Pik3r1, Klhl2, Ppfibp1, Ttc7, Alkbh8,
Thoc1, Inhba, Vps13a, Bcl2l15, Cdk4, Tpo, Ttc39a, Adam5, Miga2, Snx27, Eps8l1, Ranbp3, Fbxo7, Atp2b4

Gene list: MP_ABNORMAL_ERYTHROID_LINEAGE_CELL_MORPHOLOGY
any structural anomaly of an immature or mature cell in the lineage leading to and including erythrocytes
Exact source: MP:0013659
